Organism: Homo sapiens
Source: ChEA3 tissue library, brain
Content: genes co-expressed with the factor in samples of this tissue

Co-expressed genes (300):
PPP1R17, NTRK1, EBF3, GPRIN3, NEUROD4, XKR7, NHLH1, TUBB3, CHRNA1, MLLT11, ELAVL4, IGFBPL1, GPR142, SIM1, ST18, STMN1, HTR3A, CHST8, SLC17A6, EBF1, GPRASP3P1, PHOX2B, RGMB, AFAP1, CHRNA3,
THSD7B, RP11-304C16.2, BHLHE23, BCL11A, DCC, NREP, MICAL1, DISP3, SOX11, MYT1, PGAP1, PCBP4, CBLB, NXPH4, RP11-432M8.11, CRMP1, THSD7A, RP11-178A10.3, MAPK8, DRD2, GMIP, RUNX1T1, PKDCC, TRIM43, NFIB,
MAB21L1, RP11-321E2.10, ELAVL2, TCP10L3, MIB1, H4C2, H2BC8, STMN2, LHX9, H3C11, NEUROG1, NEUROG2, TRIM36, CELSR3, NNAT, GFRA1, KCNH8, EIF4G2, H4C8, EPHA5, NFIA, FNDC5, KLF7, RP11-432M8.9, GPC2,
EBF2, CEP170, H2BC14, RP11-432M8.17, SHOX2, H2BC10, P2RX3, H4C14, H2BC6, HNRNPA0, DBN1, RP11-456P18.2, H3C10, H3C8, ZC2HC1A, TRIM43B, MTMR6, SPON2, DLL3, MAP1B, H2BC7, H4C13, ROBO1, ALPG, PRKCI,
C19orf48P, H4C6, PLPPR1, BCL11B, H3-3B, MBD3L2, OR2L8, SCAND3, SLCO5A1, PHKA1P1, ACVR2B, GABARAPL3, FOXG1, H3C6, GRM2, MEIOSIN, TUBA1A, LMBR1L, H2BC21, TBR1, ACLY, CPN2, NBPF4, DPYSL2, RP11-321E2.13,
NKX2-4, RP11-432M8.13, CD200, SCRT2, INA, HNRNPDL, SLC5A1, TUBB, NKAIN1, ACTG1P1, ZFTA, TMEM169, SYT4, TMEM107, H2BC12, CSPG4P3Y, REEP1, H3C7, ZFPM2, ONECUT2, ACVR2A, EOMES, XPR1, H2BC5, KDM5B,
RAB3D, PELI2, RP11-108A14.2, IL32, TMC5, MAGED4, MBD3L3, CBFA2T2, YWHAZ, H2BC17, BICD1, HEY1, MRPL42, KDM2B, ABCB5, FNBP1L, SRRM4, GOLGA6L9, C19orf67, ROBO3, H2BC11, MAFA, WDR26, RP11-735A19.2, IRF2BP2,
KLHL7, CEP15, P2RX1, ZBTB10, H2BC18, NEUROD6, SKIL, SLC6A15, FAM231B, ZMYM2, INSM2, GREB1L, INSM1, THBS4, ASIC1, TCF4, ZNF532, RP11-157L3.9, LCOR, CACNA1H, PRAMEF12, LHX2, RP11-19P22.6, PHIP, CH17-164J11.1,
RASGEF1B, ARL4D, RP11-388K12.3, RP11-182E14.1, PRDX1, ARL5B, ARSF, RBFOX2, ZC3H12C, ZNF292, SLC46A2, H3C13, VENTXP3, RP11-777B9.5, TNPO1, CLK1, PMEL, CTC-563A5.4, DOCK6, GNG2, NOL4L, LRRC55, BNIP5, SMPD3, DCX,
CTNNB1, GPR173, ZNF124, H4C11, GSE1, H3C1, ROBO2, TP53I11, HNRNPRP1, RP11-125H8.1, MEX3B, TOP2B, AFDN, RPGR, CD24, SDAD1P4, GCK, PHF21B, PAK5, MAP6, DPYSL3, SCYL2, CACNA2D1, UGT2A1, CBFA2T3,
EXOC5, VASH2, GSTA4, TBX1, ST8SIA2, H2AC6, KLHL28, DAPK1, FP325331.1, JAKMIP2, KLHL24, KIF21B, PLXNA3, SLC39A6, MORF4L2, GNG5P3, ZNF540, ZNF174, YWHAQ, KLHL4, MSANTD3-TMEFF1, KCNB2, PCMTD2, CH17-39B16.5, PALMD,
H4C1, AUTS2, ISL2, ARRDC3, KIDINS220, EYS, MTF2, PRDM14, LHX1, ST6GAL1, MFNG, SLC38A1, DACH1, TOB1, ADD2, TGFBR1, PTBP2, NPR2, TRIB1, CADM1, EFNA2, MAML3, ACER2, H2AC7, MCOLN3

Transcription factor: NHLH2 (nescient helix-loop-helix 2)
